Relations of Homo sapiens MRE11 in curated interaction databases, through Pathway Commons

MRE11 interacts with ABCF1 (BioGRID) [PMID 22863883]; ADAR (BioGRID) [PMID 32433965]; AIDA (BioGRID) [PMID 26344197]; AIM2 (IntAct/BioGRID) [PMID 25665578]; AK1 (IntAct/BioGRID) [PMID 26496610]; ANG (IntAct) [PMID 28777577]; APEX1 (IntAct) [PMID 20808282]; AR (BioGRID) [PMID 35785414]; ARHGAP24 (BioGRID) [PMID 36168627]; ASH2L (IntAct) [PMID 17500065]; ATF2 (BioGRID) [PMID 15916964]; ATM (BIND/BioGRID/HPRD) [PMID 10608806, 10783165, 11877377, 12607005, 15758953, 30089259]; ATR (BioGRID) [PMID 10608806]; ATRIP (BioGRID) [PMID 24990965]; ATRX (IntAct/BioGRID) [PMID 23329831, 24651726, 27171262]; BAP1 (BioGRID) [PMID 35446349]; BARD1 (BioGRID) [PMID 16391231]; BIRC2 (BioGRID) [PMID 28363998]; BIRC3 (BioGRID) [PMID 30948266]; BLM (IntAct/BioGRID/HPRD) [PMID 10783165, 11877377, 28506294, 29523790, 35831314]; BMP1 (IntAct/BioGRID) [PMID 28514442, 33961781]; BRCA1 (IntAct/DIP/BioGRID/HPRD) [PMID 10426999, 10783165, 11353843, 11504724, 11877377, 16391231 and 7 more]; BRD1 (IntAct/BioGRID) [PMID 24981860]; BRD4 (BioGRID) [PMID 32416067, 35987950]; BRIP1 (BioGRID) [PMID 16391231, 23530059].
MRE11 interacts with BRPF3 (BioGRID) [PMID 31753913]; CAPRIN1 (BioGRID/HPRD) [PMID 11060040, 35831314]; CCNA2 (BioGRID) [PMID 22231403]; CCNE1 (IntAct/BioGRID/HPRD) [PMID 12607005]; CCNF (BioGRID) [PMID 36114006]; CCT8L2 (BioGRID) [PMID 33961781]; CD6 (BioGRID) [PMID 33961781]; CDC5L (IntAct/BioGRID) [PMID 20467437]; CDH1 (BioGRID) [PMID 25468996]; CDK2 (BioGRID) [PMID 22231403]; CDX2 (BioGRID) [PMID 30089259]; CELA2B (IntAct/BioGRID) [PMID 26186194, 28514442, 33961781]; CEP43 (IntAct/BioGRID) [PMID 26638075]; CFAP161 (IntAct/BioGRID) [PMID 27173435, 33961781]; CFTR (IntAct) [PMID 36012204]; CHAMP1 (BioGRID) [PMID 26344197]; CHD3 (BioGRID) [PMID 28977666]; CHD4 (BioGRID) [PMID 28977666]; CIAO1 (BioGRID) [PMID 23891004, 37689310]; CLP1 (HPRD) [PMID 11060040]; CPSF3 (BioGRID) [PMID 35831314]; CPSF6 (BioGRID/HPRD) [PMID 11060040, 35831314]; CPSF7 (BioGRID) [PMID 35831314]; CTBP1 (DIP) [PMID 26807646]; CTBP2 (DIP) [PMID 26807646].
MRE11 interacts with CUL3 (BioGRID) [PMID 35563538]; CUL7 (BioGRID) [PMID 24711643]; CYREN (BioGRID) [PMID 30017584]; DAXX (IntAct) [PMID 24651726]; DCLRE1B (BioGRID) [PMID 18469862]; DCLRE1C (BioGRID/HPRD) [PMID 15456891, 31900314]; DDX1 (BioGRID) [PMID 18710941, 22863883]; DHX16 (BioGRID) [PMID 35831314]; DHX9 (BioGRID) [PMID 22863883]; DRC1 (BioGRID) [PMID 26344197]; DUSP10 (BioGRID) [PMID 28675297]; DVL2 (BioGRID) [PMID 36398662]; DYNC1LI1 (BioGRID) [PMID 35831314]; DYNLL1 (BioGRID) [PMID 30464262]; EED (BioGRID) [PMID 24457600]; EEF1A1 (IntAct) [PMID 20808282]; EEF2 (IntAct) [PMID 20808282]; EFTUD2 (BioGRID) [PMID 28515276]; EGLN3 (BioGRID) [PMID 26972000]; EIF2B2 (BioGRID) [PMID 22863883]; EIF2B3 (BioGRID) [PMID 22863883]; EP300 (IntAct/BioGRID/HPRD) [PMID 16051665, 20808282]; ERCC3 (BioGRID) [PMID 35831314]; ERCC6 (BioGRID) [PMID 31501894]; ESR1 (IntAct/BioGRID) [PMID 31527615].
MRE11 interacts with ESR2 (BioGRID) [PMID 29509190]; ESRRG (BioGRID) [PMID 33961781]; EXD2 (IntAct/DIP/BioGRID) [PMID 26807646]; EXO1 (DIP) [PMID 26807646]; EZH2 (BioGRID) [PMID 27634302]; FAM219A (IntAct/BioGRID) [PMID 26186194, 28514442, 33961781]; FANCD2 (IntAct/BioGRID/HPRD) [PMID 12447395, 12607005, 19609304, 31180492, 35831314]; FBXW11 (BioGRID) [PMID 25515538]; FBXW7 (BioGRID) [PMID 29346117, 33658012]; FEN1 (BioGRID) [PMID 26344197]; FLII (BioGRID) [PMID 22863883]; FOXP1 (IntAct/BioGRID) [PMID 25609649]; GAK (BioGRID) [PMID 35271311]; GATA3 (IntAct/BioGRID) [PMID 35140242]; GBF1 (BioGRID) [PMID 31519766]; GCC2 (BioGRID) [PMID 26344197]; GLI1 (IntAct/BioGRID) [PMID 25609649]; GNG8 (BioGRID) [PMID 33961781]; GNS (BioGRID) [PMID 35831314]; GRB2 (BioGRID) [PMID 34348893]; H1-2 (BioGRID) [PMID 29844578]; H2AX (IntAct/DIP/BioGRID/HPRD) [PMID 12419185, 15201865, 16377563, 18583988, 19234442, 22157895 and 1 more]; H2BC21 (BioGRID) [PMID 35271311]; H2BC3 (BioGRID) [PMID 27248496]; H3-4 (IntAct/BioGRID) [PMID 25823024, 30021884].
MRE11 interacts with H3C1 (BioGRID) [PMID 26527279]; H3C10 (BioGRID) [PMID 26527279]; H3C11 (BioGRID) [PMID 26527279]; H3C12 (BioGRID) [PMID 26527279]; H3C2 (BioGRID) [PMID 26527279]; H3C3 (BioGRID) [PMID 26527279]; H3C4 (BioGRID) [PMID 26527279]; H3C6 (BioGRID) [PMID 26527279]; H3C7 (BioGRID) [PMID 26527279]; H3C8 (BioGRID) [PMID 26527279]; H4C1 (BioGRID) [PMID 27248496, 30804502, 32966758]; H4C11 (BioGRID) [PMID 27248496, 30804502, 32966758]; H4C12 (BioGRID) [PMID 27248496, 30804502, 32966758]; H4C13 (BioGRID) [PMID 27248496, 30804502, 32966758]; H4C14 (BioGRID) [PMID 27248496, 30804502, 32966758]; H4C15 (BioGRID) [PMID 27248496, 30804502, 32966758]; H4C16 (BioGRID) [PMID 27248496, 30804502, 32966758]; H4C2 (BioGRID) [PMID 27248496, 30804502, 32966758]; H4C3 (BioGRID) [PMID 27248496, 30804502, 32966758]; H4C4 (BioGRID) [PMID 27248496, 30804502, 32966758]; H4C5 (BioGRID) [PMID 27248496, 30804502, 32966758]; H4C6 (BioGRID) [PMID 27248496, 30804502, 32966758]; H4C8 (BioGRID) [PMID 27248496, 30804502, 32966758]; H4C9 (BioGRID) [PMID 27248496, 30804502, 32966758]; HAT1 (BioGRID) [PMID 30179224].
MRE11 interacts with HDAC2 (BioGRID) [PMID 30737378]; HDAC6 (BioGRID) [PMID 24882211]; HMGB1 (IntAct/BioGRID) [PMID 29721183]; HMGN5 (BioGRID) [PMID 35271311]; HNF4A (BIND) [PMID 14988562]; HNRNPA2B1 (BioGRID) [PMID 22863883]; HNRNPCL2 (BioGRID) [PMID 33961781]; HNRNPM (BioGRID) [PMID 22863883]; HNRNPR (IntAct) [PMID 20808282]; HNRNPU (BioGRID) [PMID 22863883]; HOOK3 (BioGRID) [PMID 26344197]; HSP90AA1 (BioGRID) [PMID 16982765]; HSP90B1 (BioGRID) [PMID 35831314]; HSPA1A (IntAct/BioGRID) [PMID 20808282, 32687490]; HSPA1B (IntAct/BioGRID) [PMID 20808282, 32687490]; HSPA7 (BioGRID) [PMID 32687490]; HSPA8 (BioGRID) [PMID 32687490]; HTT (IntAct) [PMID 17500595]; HULC (BioGRID) [PMID 32572027]; HUWE1 (BioGRID) [PMID 25147182]; IGF2BP3 (BioGRID) [PMID 22863883]; ILF2 (IntAct/BioGRID) [PMID 20808282, 22863883]; ILF3 (IntAct) [PMID 20808282]; JUN (IntAct) [PMID 25609649]; KAT2B (BioGRID) [PMID 32966758].
MRE11 interacts with KAT5 (BioGRID) [PMID 20070254]; KBTBD4 (BioGRID) [PMID 33417871]; KIF5B (BioGRID) [PMID 35831314]; LARP7 (BioGRID) [PMID 29845934]; LIG1 (BioGRID/HPRD) [PMID 8530104]; LIG4 (BioGRID) [PMID 35831314]; LMNA (BioGRID) [PMID 22412018]; LOX (BioGRID) [PMID 24882580]; LRRFIP1 (BioGRID) [PMID 22863883]; MAGEL2 (BioGRID) [PMID 34265304]; MAP7 (BioGRID) [PMID 22863883]; MAPK8IP2 (IntAct/BioGRID) [PMID 25814554]; MCM2 (IntAct) [PMID 20808282]; MCM3 (IntAct) [PMID 20808282]; MCM4 (IntAct) [PMID 20808282]; MCM5 (IntAct) [PMID 20808282]; MCM6 (IntAct) [PMID 20808282]; MCM7 (IntAct) [PMID 20808282]; MCM9 (BioGRID) [PMID 26215093]; MDC1 (IntAct/DIP/BioGRID/HPRD) [PMID 12607003, 12607005, 14519663, 18583988, 19234442, 20081839 and 4 more]; MDM2 (BioGRID) [PMID 15734743]; MDM4 (BioGRID) [PMID 24608433]; MECOM (BioGRID) [PMID 23858473]; MEN1 (BioGRID) [PMID 35850772]; MKI67 (IntAct/BioGRID) [PMID 26949251].
MRE11 interacts with MLH1 (BioGRID/HPRD) [PMID 10783165, 11877377, 35831314]; MORF4L1 (IntAct) [PMID 20808282]; MORF4L2 (IntAct) [PMID 20808282]; MSH2 (BioGRID/HPRD) [PMID 10783165, 11877377, 35831314]; MSH6 (BioGRID/HPRD) [PMID 10783165, 11877377, 35831314]; MYC (BioGRID) [PMID 29467282]; NAA40 (BioGRID) [PMID 33916271]; NABP2 (BioGRID) [PMID 21227926]; NANOG (BioGRID) [PMID 26687479]; NBN (BIND/IntAct/DIP/BioGRID/HPRD) [PMID 9590181, 9705271, 10783165, 10888888, 11062235, 11238951 and 42 more]; NDN (IntAct/BioGRID) [PMID 32529326]; NECAP1 (BioGRID) [PMID 35271311]; NEK1 (BIND/IntAct/BioGRID/HPRD) [PMID 14690447]; NELFB (BioGRID) [PMID 22863883]; NFATC2 (BioGRID) [PMID 27637333]; NKX3-1 (BioGRID) [PMID 30089259]; NLRP2 (BioGRID) [PMID 18285453, 28345663]; NMT1 (BioGRID) [PMID 22863883]; NR2C2 (BioGRID) [PMID 30463901]; NTRK1 (BioGRID) [PMID 25921289]; NUCKS1 (BioGRID) [PMID 35271311]; NUDT21 (BioGRID/HPRD) [PMID 11060040, 35831314]; NUMA1 (BioGRID) [PMID 35271311]; NUPR1 (BioGRID) [PMID 32780723]; OBSL1 (BioGRID) [PMID 24711643].
MRE11 interacts with ODF2 (IntAct/BioGRID) [PMID 26638075]; OFD1 (IntAct/BioGRID) [PMID 26638075]; ORC2 (IntAct) [PMID 20808282]; PAN2 (BioGRID) [PMID 23398456]; PARP1 (IntAct/BioGRID) [PMID 19629035, 35831314]; PAX5 (BioGRID) [PMID 25609649]; PAXIP1 (BioGRID) [PMID 17500065, 35831314]; PCBP1 (BioGRID) [PMID 35102251]; PCF11 (BioGRID) [PMID 35831314]; PCGF1 (BioGRID) [PMID 26687479]; PELI1 (BioGRID) [PMID 30952868]; PHLPP1 (BioGRID) [PMID 33397691]; PINK1 (BioGRID) [PMID 31300519]; PLEKHA4 (BioGRID) [PMID 31091453]; PLK1 (BioGRID) [PMID 20624918]; POLQ (BioGRID) [PMID 34348893]; POU5F1 (BioGRID) [PMID 26687479]; PPARG (BioGRID) [PMID 30699358]; PPIH (BioGRID) [PMID 35831314]; PPP1R10 (DIP) [PMID 19287395]; PRC1 (BioGRID) [PMID 31586073]; PRKDC (IntAct/BioGRID) [PMID 10608806, 20808282]; PRKN (BioGRID) [PMID 35256949, 35509820]; PRMT1 (BioGRID) [PMID 18285453, 34728620]; PRNP (BioGRID) [PMID 36543142].
MRE11 interacts with PRPF8 (HPRD) [PMID 11060040]; PSMD13 (BioGRID) [PMID 35831314]; PTBP1 (BioGRID/HPRD) [PMID 11060040, 35831314]; PTCH1 (BioGRID) [PMID 26885983]; PYHIN1 (BioGRID) [PMID 25665578]; QARS1 (BioGRID) [PMID 22863883]; QKI (BioGRID) [PMID 33961781]; RAB32 (IntAct/BioGRID) [PMID 26496610]; RAB43 (BioGRID) [PMID 33961781]; RAD17 (IntAct) [PMID 24534091]; RAD18 (BioGRID) [PMID 35459258]; RAD50 (BIND/IntAct/DIP/BioGRID/HPRD) [PMID 8756642, 9590181, 9705271, 10508516, 10783165, 10888888 and 40 more]; RAF1 (BioGRID) [PMID 36244648]; RBBP4 (BioGRID) [PMID 30179224]; RBBP5 (IntAct) [PMID 17500065]; RBBP8 (IntAct/DIP/BioGRID) [PMID 21052091, 22231403, 25349192, 25558984, 26387952, 26807646 and 4 more]; RECQL4 (BioGRID) [PMID 29229926, 30594395]; RECQL5 (BioGRID) [PMID 19270065]; RFC1 (BioGRID/HPRD) [PMID 10783165, 11877377, 35831314]; RFC4 (BioGRID) [PMID 22863883, 35831314]; RGS20 (IntAct/BioGRID) [PMID 28514442, 33961781]; RNF123 (BioGRID) [PMID 29676528]; RNF169 (BioGRID) [PMID 30104380]; RNF8 (BioGRID) [PMID 23115235]; RPA1 (BioGRID) [PMID 18936170, 19586055, 24332808, 30179224].
MRE11 interacts with RPA2 (BioGRID) [PMID 24332808]; RPA3 (BioGRID) [PMID 24332808]; RPL26L1 (BioGRID) [PMID 22863883]; RPL27 (BioGRID) [PMID 22863883]; RPS20 (BioGRID) [PMID 35831314]; RRM2B (IntAct/DIP) [PMID 19015526]; RTCB (BioGRID) [PMID 22863883]; RTRAF (BioGRID) [PMID 22863883]; RUVBL1 (IntAct) [PMID 20808282]; RUVBL2 (IntAct) [PMID 20808282]; SCG3 (IntAct/BioGRID) [PMID 28514442]; SEC62 (BioGRID) [PMID 32788342]; SEMG2 (BioGRID) [PMID 30179224]; SENP3 (BioGRID) [PMID 26511642]; SFPQ (HPRD) [PMID 11060040]; SIRT1 (IntAct) [PMID 17612497]; SIRT7 (BioGRID) [PMID 22586326]; SKA3 (BioGRID) [PMID 33106477]; SKP2 (BioGRID) [PMID 22464731]; SLCO1A2 (BioGRID) [PMID 28514442, 33961781]; SLX4 (BioGRID) [PMID 25533185, 37071664]; SMARCC1 (BioGRID) [PMID 26344197]; SMARCC2 (BioGRID) [PMID 26344197]; SMC1A (BioGRID) [PMID 18763866]; SMC2 (HPRD) [PMID 11060040].
MRE11 interacts with SMS (BioGRID) [PMID 35831314]; SNW1 (IntAct/BioGRID) [PMID 20467437]; SPOP (BioGRID) [PMID 28805822]; SPRTN (BioGRID) [PMID 33558481]; SPTA1 (BioGRID) [PMID 16889989]; STAU1 (BioGRID) [PMID 30948266, 36232890]; STIP1 (BioGRID) [PMID 33239621]; SUMO1 (BioGRID) [PMID 32786267]; SUMO2 (BioGRID) [PMID 19394292, 32786267]; SYNCRIP (IntAct) [PMID 20808282]; TACC3 (BioGRID) [PMID 26344197]; TDRD7 (IntAct/BioGRID) [PMID 24981860]; TERF2 (IntAct/DIP/BioGRID/HPRD) [PMID 10888888, 18212065, 19287395, 22939629, 28216226]; TERF2IP (DIP/BioGRID/HPRD) [PMID 10888888, 15100233, 15383534, 19287395, 22939629, 35831314]; TINF2 (IntAct/BioGRID) [PMID 26496610]; TIPARP (BioGRID) [PMID 35439318]; TJP1 (BioGRID/HPRD) [PMID 11060040, 35831314]; TMPO (BioGRID) [PMID 22939629]; TOP2A (BioGRID) [PMID 31967940]; TP53 (BIND/IntAct/BioGRID) [PMID 15806145, 24981860, 35140242]; TP53BP1 (IntAct/BioGRID) [PMID 17500065, 29656893, 35831314]; TPR (BioGRID) [PMID 26344197]; TPT1 (BioGRID) [PMID 28846114]; TRIM28 (BioGRID) [PMID 29955894, 35831314]; TRIM29 (BioGRID) [PMID 26095369].
MRE11 interacts with TRIM66 (BioGRID) [PMID 31753913]; TRIM67 (BioGRID) [PMID 36215168]; TRRAP (BioGRID) [PMID 23318449]; TSN (BioGRID) [PMID 35831314]; TSNAX (BioGRID) [PMID 35831314]; TXNIP (BioGRID) [PMID 27437069]; U2AF1 (HPRD) [PMID 11060040]; U2AF2 (BioGRID/HPRD) [PMID 11060040, 35831314]; UBC (BioGRID) [PMID 16196087]; UBE2A (BioGRID) [PMID 28031328]; UBQLN2 (BioGRID) [PMID 30442662]; UBQLN4 (BioGRID) [PMID 30612738, 33605536]; UFL1 (BioGRID) [PMID 32807901]; UHRF2 (BioGRID) [PMID 27114453]; USP11 (IntAct/BioGRID) [PMID 19615732, 33567341]; USP14 (BioGRID) [PMID 30425250]; USP4 (BioGRID) [PMID 26455393]; USP7 (BioGRID) [PMID 30179224]; VCP (BioGRID) [PMID 34038735]; XRCC1 (BioGRID) [PMID 34348893]; XRCC4 (BioGRID) [PMID 35831314]; XRCC5 (BioGRID) [PMID 35831314]; XRCC6 (BioGRID/HPRD) [PMID 10508516, 26344197, 30585729, 35831314]; YBX3 (BioGRID) [PMID 22863883]; ZNF263 (BioGRID) [PMID 32051553].
MRE11 interacts with ZNF365 (BioGRID) [PMID 23966166]; ZRANB1 (BioGRID) [PMID 35944360].
MRE11 is affected by double-stranded DNA (IntAct) [PMID 12949583, 14681455, 18522810, 22078559, 26512707, 28867292 and 2 more]; manganese(2+) (IntAct) [PMID 12949583, 14681455, 18522810, 22078559, 26512707, 28867292 and 2 more]; zinc(2+) (IntAct) [PMID 12949583, 14681455, 18522810, 22078559, 26512707, 28867292 and 2 more].
MRE11 is in a complex with ATM (CORUM) [PMID 10783165, 12607005]; BACH1 (CORUM) [PMID 16391231]; BARD1 (CORUM) [PMID 16391231]; BLM (CORUM) [PMID 10783165, 17500065]; BRCA1 (CORUM) [PMID 10426999, 10783165, 11504724, 16391231]; CAPRIN1 (CORUM) [PMID 11060040]; CLP1 (CORUM) [PMID 11060040]; CPSF3 (CORUM) [PMID 11060040]; CPSF6 (CORUM) [PMID 11060040]; CPSF7 (CORUM) [PMID 11060040]; DHX16 (CORUM) [PMID 11060040]; ERCC3 (CORUM) [PMID 11060040]; FANCD2 (CORUM) [PMID 12607005]; GTF2H4 (CORUM) [PMID 11060040]; LIG4 (CORUM) [PMID 11809878]; MDC1 (CORUM) [PMID 12607003, 12607005]; MLH1 (CORUM) [PMID 10783165]; MSH2 (CORUM) [PMID 10783165]; MSH6 (CORUM) [PMID 10783165]; NBN (IntAct/CORUM) [PMID 8756642, 9590181, 9705271, 10346816, 10426999, 10612394 and 20 more]; NUDT21 (CORUM) [PMID 11060040]; PARP1 (CORUM) [PMID 15100233]; PAXIP1 (CORUM) [PMID 17500065]; PCF11 (CORUM) [PMID 11060040]; PTBP1 (CORUM) [PMID 11060040].
MRE11 is in a complex with RAD50 (IntAct/CORUM) [PMID 8756642, 9590181, 9651580, 9705271, 10346816, 10426999 and 25 more]; RBBP8 (CORUM) [PMID 16391231]; RFC1 (CORUM) [PMID 10783165]; RFC2 (CORUM) [PMID 10783165]; RFC4 (CORUM) [PMID 10783165]; SFPQ (CORUM) [PMID 11060040]; TERF2 (CORUM) [PMID 10888888, 15100233, 15383534]; TERF2IP (CORUM) [PMID 15100233, 15383534]; TINF2 (CORUM) [PMID 15383534]; TJP1 (CORUM) [PMID 11060040]; TOPBP1 (CORUM) [PMID 16391231]; TP53BP1 (CORUM) [PMID 17500065]; TRRAP (CORUM) [PMID 16382133]; U2AF1 (CORUM) [PMID 11060040]; U2AF2 (CORUM) [PMID 11060040]; XRCC4 (CORUM) [PMID 11809878]; XRCC5 (CORUM) [PMID 11809878, 15100233, 15383534]; XRCC6 (CORUM) [PMID 11809878, 15100233, 15383534].